Organism: Homo sapiens
Source: GenCC gene-disease validity submissions

Genes (1):
- DNMBP (dynamin binding protein): strong (autosomal recessive, Labcorp Genetics (formerly Invitae)) PMID:30290152; strong (autosomal recessive, PanelApp Australia) PMID:30290152

Disease: cataract 48
Identifier: MONDO:0032735
